Set: Eye-microglial Cell
Species: Homo sapiens
Database: Enrichr library Tabula Sapiens
Set type: marker genes of a cell type
Resource: https://tabula-sapiens-portal.ds.czbiohub.org/

Genes (100):
- APOE (apolipoprotein E)
- B2M (beta-2-microglobulin)
- C1QA (complement C1q A chain)
- C1QB (complement C1q B chain)
- C1QC (complement C1q C chain)
- CCL3 (C-C motif chemokine ligand 3)
- CCL3L1 (C-C motif chemokine ligand 3 like 1)
- CCL4 (C-C motif chemokine ligand 4)
- CCL4L2 (C-C motif chemokine ligand 4 like 2)
- CD163 (CD163 molecule)
- CD74 (CD74 molecule)
- CST3 (cystatin C)
- CTSB (cathepsin B)
- CXCL8 (C-X-C motif chemokine ligand 8)
- EEF1A1 (eukaryotic translation elongation factor 1 alpha 1)
- EIF1 (eukaryotic translation initiation factor 1)
- FAU (FAU ubiquitin like and ribosomal protein S30 fusion)
- FOS (Fos proto-oncogene, AP-1 transcription factor subunit)
- FTH1 (ferritin heavy chain 1)
- FTL (ferritin light chain)
- GPX1 (glutathione peroxidase 1)
- H3-3B (H3.3 histone B)
- HLA-DPA1 (major histocompatibility complex, class II, DP alpha 1)
- HLA-DRA (major histocompatibility complex, class II, DR alpha)
- HLA-DRB1 (major histocompatibility complex, class II, DR beta 1)
- HSP90AA1 (heat shock protein 90 alpha family class A member 1)
- HSPA1A (heat shock protein family A (Hsp70) member 1A)
- HSPA1B (heat shock protein family A (Hsp70) member 1B)
- LYZ (lysozyme)
- MT-ATP6 (mitochondrially encoded ATP synthase 6)
- MT-CO1 (mitochondrially encoded cytochrome c oxidase I)
- MT-CO2 (mitochondrially encoded cytochrome c oxidase II)
- MT-CO3 (mitochondrially encoded cytochrome c oxidase III)
- MT-CYB (mitochondrially encoded cytochrome b)
- MT-ND1 (mitochondrially encoded NADH dehydrogenase 1)
- MT-ND2 (mitochondrially encoded NADH dehydrogenase 2)
- MT-ND3 (mitochondrially encoded NADH dehydrogenase 3)
- MT-ND4 (mitochondrially encoded NADH dehydrogenase 4)
- MT2A (metallothionein 2A)
- PTMA (prothymosin alpha)
- RGS1 (regulator of G protein signaling 1)
- RPL11 (ribosomal protein L11)
- RPL12 (ribosomal protein L12)
- RPL13A (ribosomal protein L13a)
- RPL15 (ribosomal protein L15)
- RPL18 (ribosomal protein L18)
- RPL18A (ribosomal protein L18a)
- RPL19 (ribosomal protein L19)
- RPL21 (ribosomal protein L21)
- RPL23A (ribosomal protein L23a)
- RPL26 (ribosomal protein L26)
- RPL27A (ribosomal protein L27a)
- RPL28 (ribosomal protein L28)
- RPL29 (ribosomal protein L29)
- RPL3 (ribosomal protein L3)
- RPL30 (ribosomal protein L30)
- RPL32 (ribosomal protein L32)
- RPL34 (ribosomal protein L34)
- RPL35A (ribosomal protein L35a)
- RPL36 (ribosomal protein L36)
- RPL37 (ribosomal protein L37)
- RPL37A (ribosomal protein L37a)
- RPL38 (ribosomal protein L38)
- RPL39 (ribosomal protein L39)
- RPL41 (ribosomal protein L41)
- RPL6 (ribosomal protein L6)
- RPL7A (ribosomal protein L7a)
- RPL9 (ribosomal protein L9)
- RPLP1 (ribosomal protein lateral stalk subunit P1)
- RPLP2 (ribosomal protein lateral stalk subunit P2)
- RPS11 (ribosomal protein S11)
- RPS13 (ribosomal protein S13)
- RPS14 (ribosomal protein S14)
- RPS15 (ribosomal protein S15)
- RPS15A (ribosomal protein S15a)
- RPS16 (ribosomal protein S16)
- RPS18 (ribosomal protein S18)
- RPS19 (ribosomal protein S19)
- RPS2 (ribosomal protein S2)
- RPS21 (ribosomal protein S21)
- RPS23 (ribosomal protein S23)
- RPS24 (ribosomal protein S24)
- RPS27 (ribosomal protein S27)
- RPS27A (ribosomal protein S27a)
- RPS28 (ribosomal protein S28)
- RPS29 (ribosomal protein S29)
- RPS3 (ribosomal protein S3)
- RPS3A (ribosomal protein S3A)
- RPS4X (ribosomal protein S4 X-linked)
- RPS6 (ribosomal protein S6)
- RPS7 (ribosomal protein S7)
- RPS8 (ribosomal protein S8)
- RPS9 (ribosomal protein S9)
- SRGN (serglycin)
- TMSB10 (thymosin beta 10)
- TMSB4X (thymosin beta 4 X-linked)
- TPT1 (tumor protein, translationally-controlled 1)
- TYROBP (transmembrane immune signaling adaptor TYROBP)
- UBA52 (ubiquitin A-52 residue ribosomal protein fusion product 1)
- ZFP36 (ZFP36 zinc finger CCCH-type)
